GeneRIF Biological Term Annotations
Organism: Homo sapiens
Source: Harmonizome
Statements describing functions of genes distilled from biomedical publications

mck: CAPG, CKM, CRYAB, DES
criminal: AR, COMT, MAOA, TPH1
peripapillary: ABCA4, GJA1, OPA1
ms4a6a: CD33, MS4A6A
s195a: F2, F2R
dctp: DCTPP1, POLB, POLK
  A 2'-deoxycytidine phosphate having cytosine as the nucleobase. (Chemical Entities of Biological Interest Ontology, CHEBI_16311)
lait: MAP2K2, NF1, PTPN11, SPRED1
e7080: CXCL12, KIT
p450a1: CYP1A1, NQO1
scd163: CD163, CD63, HMOX1, IL10, MYH9
p1a: FURIN, THPO
honeycomb: EFEMP1, MUC5AC, MUC5B
posses: ALDH1A1, F7, NASP, NOTCH1
mir513a3p: LHCGR, MIR513A1, MIR513A2
m358r: F2, SERPIND1
camptodactyly: FGFR3, KRT9
  The distal interphalangeal joint and/or the proximal interphalangeal joint of the fingers or toes cannot be extended to 180 degrees by either active or passive extension. (Human Phenotype Ontology, HP_0012385)
tuft: CASP3, SOX17
k10: IVL, KLK10, KRT1, KRT10, PTTG1
mir5743p: TLNRD1, MIR574
mhcc: MICB
cytopathy: MAPT, PRKN, SOD1
pp242: EIF4E, MTOR, RAF1
telencephalon: ARX, CHRM1, PTBP1, SIX3
  An enlarged anterior or upper part of the brain; especially: the expanded anterior portion of the brain that in higher mammals overlies the rest of the brain, consists of cerebral hemispheres and connecting structures, and is considered to be the seat of conscious mental processes. (BRENDA Tissue and Enzyme Source Ontology, BTO_0000239)
psychoticism: AGER, OXT
headaches: APP, CNR1, FMR1, GNB3, PSEN1, TPH2
p33ing1b: CDKN2A, ING1, PCLAF, NQO1, TP53, YWHAH
mir518a5p: CCR6, MIR518A1, MIR518A2
sandhoff: HEXA, HEXB, SNCB
insulitis: CXCL10, ERN1, IFNB1, PLA2G2A
  a histological change in the islets of Langerhans characterized by edema and the infiltration of small numbers of white blood cells (Mammalian Phenotype Ontology, MP_0004031)
deoxyadenosine: ADORA1, HGF, POLI, POLQ
